Charcot-Marie-Tooth disease X-linked recessive 4
Homo sapiens, Rat Genome Database disease ontology annotations

A Charcot-Marie-Tooth disease X-linked that has material basis in mutation in the AIFM1 gene on chromosome Xq26.

Identifier: DOID:0110212
Synonyms: axonal motor-sensory neuropathy with deafness and mental retardation; Charcot-Marie-Tooth disease with deafness and mental retardation; Charcot-Marie-Tooth disease X-linked recessive, type 4; CMT4X; CMTX4; Cowchock syndrome
Parent terms: is a Charcot-Marie-Tooth disease type X; is a X-linked recessive disease; is a sensorineural hearing loss; is a X-Linked Intellectual Developmental Disorders
Evidence codes: EXP inferred from experiment; IAGP association of genotype and phenotype

Genes annotated directly (1):
- AIFM1 (apoptosis inducing factor mitochondria associated 1): EXP from CTD; IAGP from OMIM
